DMRT2 (doublesex and mab-3 related transcription factor 2)
Homo sapiens, ChEA3 tissue library, circulatory

Content: genes co-expressed with the factor in samples of this tissue

Co-expressed genes (300):
RHOBTB3 TBX3 AC005307.3 CYP2S1 SERTM2 GLYATL1P2 TFPI2 AC010091.1 BAIAP2L2 RGS4 DRP2 TAS2R1 RAB3A PAPSS2 FAM163B AC009237.17 AC009238.7 NIPAL1 ASB1 ANXA10 ZFHX4 GLYATL1 TMC3 KCNQ5 RP11-529A4.4
FAM180A PCDHA12 CH17-472G23.1 PF4 APOA1 ADAMTS12 ATXN10 GLYATL2 SLC16A9 GFPT2 MTND4LP22 XG OXGR1 OR2W3 RP11-8H2.1 MRPL9P1 ANTXR2 HCG4 EPG5 CDH6 ADAM21 BACE1 ANXA5 MACROH2A2 WT1
GALNT12 FERMT1 GLI2 CYB5R2 CFAP95 RAB7B SLAMF9 AC009237.16 MMP14 SPATA9 ITGA4 CDC42EP4 WSB2 PAQR9 SLC20A1 CKAP4 TMEM200A RPSAP41 CDH2 CCDC89 SIPA1L1 RP11-29H23.5 ZNF804A CALU FGF5
DNAJC22 CACNG8 ALDH1A3 LMO7 MYRF ASPH HAND2 ZG16B SHC3 HAS2 FKBP10 RP11-1J4.1 NAP1L3 MBOAT2 MMP1 PIK3R2 ARSK ABTB3 SHISAL2B SCFD2 LIPI OR7E12P ZNF560 TMEM171 RAB31
VWA5B2 CACNG7 PPP4R4 KDELR3 LHX2 SOAT2 SEC14L2 MICAL2 CBR1 FOXD1 LOXL1 EPDR1 TTPAL STAC GATA4 GPR150 ZIK1 SLC4A4 EARS2 PAPPA ERGIC1 ADORA2B PDC LGALS3BP MXRA8
CTSLP1 ASPHD1 CD200 GATA6 ADAMTS2 CDH10 TRIM61 AC007389.1 LRP12 LHFPL1 XXBAC-BPG541D20.6 SCARF2 XXBAC-BCX360G3.2 XXBAC-BPG554J19.2 ARHGAP1 STC2 NSF RP11-157E21.3 RP4-640E24.1 MTCO2P16 SSH1 CHPF CHST3 SELENOT TPBG
ADAM21P1 MESTP3 RP11-673E1.3 MUC13 DHRS3 CLEC11A SGPP1 SLC6A15 RIN1 DOK4 MEAK7 SEMA3C UAP1 KRTAP13-2 NCEH1 AC009238.8 ARF4 EXT2 SYDE1 CPA4 WNT7A PFN2 CSAG1 HPS5 DCBLD2
C11orf24 SRXN1 SPRR2D NT5C1B NDFIP2 HTR1F RP11-212J19.1 FMN2 PNLIPRP3 SH3RF1 MTCO1P49 IGFBP6 KCTD8 AFP TGFBI FAM167A BRSK1 TXNDC2 CAPN5 MAP1A ZNF239 TFAP2D NBPF10 SOWAHC VAX2
ANXA6 MFAP5 MAGEE1 GUCY2F BAG2 TIMP3 SSX2IP ITGB1 ANXA11 CCK JKAMP CAP1 MAGEC1 STK39 ARHGEF40 GALNT5 TSLIG3A RP11-723C11.2 SCN3A HS3ST3A1 HMGN1P18 CLMP RARG PGAM1P7 HTR7
MYADM SLC66A1LP HGF SPRED1 CRYBA2 ATP13A3 ADCY7 LYPD8 ZNF703 WDR88 CYMP RAB3B EMILIN1 KY UST TEAD3 MRAS SLC9A7 DEPDC7 HIGD1A MTCL3 RP11-403I13.10 CNIH3 SC5D SNX24
CAPRIN2 NAV1 SH3KBP1 KDM1B AC093787.1 SNCB CYP24A1 SDHDP6 LIF FTH1P26 NMNAT2 PGRMC1 ERLIN2 ADPGK CCIN IRS1 CCND1 PIP4P2 MCFD2 IL33 CD44 RCN3 KRT79 LYPD1 EHD3
MYB DIRAS3 AC008268.2 IL37 PLIN3 CPOX SARDH MBTPS2 WNK4 TRNP1 MFAP3L CREB3L1 TRPV2 TFAP2A ITM2C RFX8 PEX19 ANGPT1 TUSC3 EGFR RP11-27I1.4 NOTCH2 RPSAP70 PPARD PTPRJ
